Organism: Mus musculus
Source: miEAA, NPInter mature

microRNAs (6):
- mmu-miR-466l-3p
- mmu-miR-1198-5p
- mmu-miR-744-3p
- mmu-miR-6240
- mmu-miR-302a-3p
- mmu-miR-322-3p

microRNA set: Cd274
